Gene group: MicroRNA MIR194 family (MIR194)
Species: Homo sapiens
Database: HGNC gene groups
Description: In molecular biology, miR-194 microRNA precursor is a small non-coding RNA gene that regulated gene expression. Its expression has been verified in mouse (MI0000236, MI0000733) and in human (MI0000488, MI0000732). mir-194 appears to be a vertebrate-specific miRNA and has now been predicted or experimentally confirmed in a range of vertebrate species (MIPF0000055). The mature microRNA is processed from the longer hairpin precursor by the Dicer enzyme. In this case, the mature sequence is excised from the 5' arm of the hairpin. References: PMID:23715501.
Identifier: HGNC group 1720
Parent terms: subgroup of MicroRNAs (MIR)

Members (2):
- MIR194-1 (microRNA 194-1)
- MIR194-2 (microRNA 194-2)
